stat5b
Homo sapiens, Harmonizome dataset GeneRIF Biological Term Annotations

signal transducer and activator of transcription 5B. The protein encoded by this gene is a member of the STAT family of transcription factors. In response to cytokines and growth factors, STAT family members are phosphorylated by the receptor associated kinases, and then form homo- or heterodimers that translocate to the cell nucleus where they act as transcription activators. This protein mediates the signal transduction triggered by various cell ligands, such as IL2, IL4, CSF1, and different growth hormones. It has been shown to be involved in diverse biological processes, such as TCR signaling, apoptosis, adult mammary gland development, and sexual dimorphism of liver gene expression. This gene was found to fuse to retinoic acid receptor-alpha (RARA) gene in a small subset of acute promyelocytic leukemias (APLL). The dysregulation of the signaling pathways mediated by this protein may be the cause of the APLL. [provided by RefSeq, Jul 2008] (NCBI Entrez Gene Database, 6777)

Set type: biological term
Association: gene-biological term associations from literature-supported statements describing functions of genes
Measurement: association by literature curation

Genes (28):
- EGF (epidermal growth factor)
- EGFR (epidermal growth factor receptor)
- SULT1E1 (sulfotransferase family 1E member 1)
- CCND1 (cyclin D1)
- HOXA1 (homeobox A1)
- DNAJA3 (DnaJ heat shock protein family (Hsp40) member A3)
- PPARG (peroxisome proliferator activated receptor gamma)
- SRC (SRC proto-oncogene, non-receptor tyrosine kinase)
- IGF1 (insulin like growth factor 1)
- HPSE (heparanase)
- ZFP36L1 (ZFP36 like 1 zinc finger CCCH-type)
- STAT5B (signal transducer and activator of transcription 5B)
- STAT3 (signal transducer and activator of transcription 3)
- STAT5A (signal transducer and activator of transcription 5A)
- HSP90AA2P (heat shock protein 90 alpha family class A member 2, pseudogene)
- IL2RA (interleukin 2 receptor subunit alpha)
- ESR1 (estrogen receptor 1)
- CD34 (CD34 molecule)
- KRAS (KRas proto-oncogene, GTPase)
- CD80 (CD80 molecule)
- GH1 (growth hormone 1)
- HNF4A (hepatocyte nuclear factor 4 alpha)
- LCK (LCK proto-oncogene, Src family tyrosine kinase)
- BCL2L1 (BCL2 like 1)
- MIR134 (microRNA 134)
- IGFALS (insulin like growth factor binding protein acid labile subunit)
- PTK6 (protein tyrosine kinase 6)
- STAT1 (signal transducer and activator of transcription 1)
